# ZNF92 (zinc finger protein 92)

Organism: Homo sapiens
Source: ChEA3 tissue library, other lower GI
Content: genes co-expressed with the factor in samples of this tissue

Co-expressed genes (300):
ELMOD2, CCNJ, ZBTB33, NXT2, ZNF354C, FAM76B, ZBTB26, TRUB1, SOCS4, ZDHHC17, SLC25A40, ZNF770, RBAK, ZBTB6, SLC25A36, FMR1, BCLAF1, FGFR1OP2, MTX3, LRRC40, GNPDA2, GTF2A1, RPE, TIGD7, BBS10,
ZBTB41, ETAA1, GABPA, EPM2AIP1, INTS2, AC008914.1, USP1, MANEA, TRIM23, CGGBP1, TAS2R20, ERGIC2, SMARCAD1, MIER1, PDIK1L, C18orf54, BMI1, SRSF10, DCUN1D1, ZNF181, ZNF24, CHIC1, STAM2, LIN9, DCAF17,
NEDD1, SYNCRIP, TRAPPC13, NFYB, APPL1, ATG4C, FAR1, ZNF117, ALG6, ZNF300, RCHY1, CNOT7, WDR36, CTD-2623N2.3, GXYLT1, TTC14, FBXO11, TMEM123, RBM26, AGL, PTAR1, SGPP1, POT1, EFCAB7, PRPF40A,
IMPACT, UBA6, CTD-2561J22.2, ZNF107, G2E3, POLI, RP11-611L7.2, FPGT, DCUN1D4, RP3-468K18.6, ZNF326, DCK, CEP85L, PHF6, TRIM60P18, PURB, NUDT21, NAA30, CASD1, CMTR2, RP11-526D8.11, CCNC, SCOC, SPCS3, RB1,
MYBL1, RP13-210D15.8, SMIM13, CBFB, LYSMD3, RNF138, ZNF572, TAF5, IPO7, RANBP6, CARNMT1, DSCC1, IFT80, GPR180, DNAJB14, TFAM, DDX6, TMX3, GTF2H2C_2, SLC25A46, HAUS6, TMEM33, LEMD3, SFPQ, CPSF6,
ANKRD13C, MICU2, QKI, TMEM263, TIPRL, ZNF624, SMARCA5, G3BP1, YOD1, CUL5, FAM13B, AC069282.6, CBR4, ZFP1, UBA5, ZNF732, ASF1A, RP11-724O16.1, TMEM106B, ZRANB2, B3GALNT1, SLC10A5, MBLAC2, TIA1, TAF1A,
ZNF726, MAP3K2, RBBP4, SMC6, PPP1CB, HLTF, PCNP, PAX6, KLHL28, TRAPPC6B, OSBPL8, RP11-210N13.1, XPO1, ZNF654, TLK1, RWDD4, TMEM170B, TRMT13, LZTFL1, TSLIG3B, BNIP3P17, MYSM1, ARL15, LRRC70, AP1S2,
ZNF680, FOXD4L5, MBTD1, UHMK1, ABCA11P, CTD-2062F14.2, CHML, SIRT1, ZNF180, RNFT1, FRS2, ZMYM1, NUFIP2, FAM8A1, TMEM167A, ZNF182, CATSPERE, ZNF670, GOLT1B, ZNF25, HS2ST1, CCDC82, SUZ12, VPS26A, COPS2,
DIMT1, ERI1, MIS12, FBXO3, ZNF721, HECTD2, CNOT6, RP3-382I10.7, TAS2R14, RNF139, FAM199X, OSTCP1, UFM1, PPP4R3B, TMEM168, STYX, ZNF146, CPNE3, RP11-478C6.6, AGPS, EIF1AX, RBM27, NUP54, ZFP69, AACSP1,
SUV39H2, AEBP2, BORA, ABCE1, TLCD4-RWDD3, PEX3, RP11-255H23.5, STXBP3, SRP9, IQCB1, RMP64, FASTKD2, RBM45, ELOCP19, RRM2B, ARPP19, GOLGA8J, TNPO1, SNX14, ZHX1, FUBP1, ZXDB, SAMTOR, DCLRE1A, TADA1,
GOPC, PPP2R5E, TRMT1L, ZNF184, MYEF2, ACTR2, EXOC5, VN1R83P, RP11-586E1.1, TMTC3, RBBP9, GEN1, THOC1, AC007000.10, ETNK1, LTN1, YIPF6, ZNF878, SLC22A16, DIPK2A, BIRC2, ALG10B, TMX1, IGIP, ARL13A,
DCD, TUBE1, RAD23B, CALM2P2, ZNF17, PAN3, ZNF10, RP11-397J20.1, PDE6C, DCAF16, MARCHF7, RFX3, DNAJC25-GNG10, RP11-678L1.1, AZIN1, RP11-562I5.1, INTS6L, ABHD13, LARP4, TTC33, SLC30A9, MIB1, DPP8, ZNF780B, RFXAP
